microRNA set: GO0045617 negative regulation of keratinocyte differentiation
Species: Homo sapiens
Database: miEAA, miRWalk GO mature

microRNAs (8):
- hsa-miR-124-3p
- hsa-miR-196a-5p
- hsa-miR-203a-3p
- hsa-miR-21-5p
- hsa-miR-302b-3p
- hsa-miR-31-5p
- hsa-miR-423-5p
- hsa-miR-92a-3p
